Relations of Homo sapiens CATSPERE in curated interaction databases, through Pathway Commons

CATSPERE interacts with ACTA2 (BioGRID) [PMID 33961781]; FKBP14 (BioGRID) [PMID 33961781]; GNPTG (BioGRID) [PMID 33961781]; MTFR1L (BioGRID) [PMID 33961781]; OGDHL (BioGRID) [PMID 33961781]; PYGB (BioGRID) [PMID 33961781]; WWOX (BioGRID) [PMID 30619736].